Cell type: Hepatocytes, Immune_plus
Species: Homo sapiens
Database: ScType database
Tissue: Immune_plus

Expressed markers (134):
- A1CF (APOBEC1 complementation factor)
- ABCC3 (ATP binding cassette subfamily C member 3)
- ACADM (acyl-CoA dehydrogenase medium chain)
- ACAT2 (acetyl-CoA acetyltransferase 2)
- ACLY (ATP citrate lyase)
- ACSS2 (acyl-CoA synthetase short chain family member 2)
- AFP (alpha fetoprotein)
- AHR (aryl hydrocarbon receptor)
- AKR1C1 (aldo-keto reductase family 1 member C1)
- ALB (albumin)
- ALDH6A1 (aldehyde dehydrogenase 6 family member A1)
- AMBP (alpha-1-microglobulin/bikunin precursor)
- ANG (angiogenin)
- ANXA13 (annexin A13)
- APOA1 (apolipoprotein A1)
- APOA2 (apolipoprotein A2)
- APOA5 (apolipoprotein A5)
- APOB (apolipoprotein B)
- APOC3 (apolipoprotein C3)
- APOH (apolipoprotein H)
- APOM (apolipoprotein M)
- AQP3 (aquaporin 3 (Gill blood group))
- AQP9 (aquaporin 9)
- AR (androgen receptor)
- ARG1 (arginase 1)
- ASGR1 (asialoglycoprotein receptor 1)
- ASL (argininosuccinate lyase)
- ASS1 (argininosuccinate synthase 1)
- ATIC (5-aminoimidazole-4-carboxamide ribonucleotide formyltransferase/IMP cyclohydrolase)
- ATP7B (ATPase copper transporting beta)
- AZGP1 (alpha-2-glycoprotein 1, zinc-binding)
- BCHE (butyrylcholinesterase)
- BNIP3 (BCL2 interacting protein 3)
- C1orf53 (chromosome 1 open reading frame 53)
- C4B (complement C4B (Chido/Rodgers blood group))
- CD3G (CD3 gamma subunit of T-cell receptor complex)
- CDH1 (cadherin 1)
- CEBPA (CCAAT enhancer binding protein alpha)
- CP (ceruloplasmin)
- CPS1 (carbamoyl-phosphate synthase 1)
- CRP (C-reactive protein)
- CTNNB1 (catenin beta 1)
- CYP1A2 (cytochrome P450 family 1 subfamily A member 2)
- CYP2E1 (cytochrome P450 family 2 subfamily E member 1)
- DEFB1 (defensin beta 1)
- EID2 (EP300 interacting inhibitor of differentiation 2)
- ENTPD5 (ectonucleoside triphosphate diphosphohydrolase 5)
- EPB41L4B (erythrocyte membrane protein band 4.1 like 4B)
- EPPK1 (epiplakin 1)
- FGA (fibrinogen alpha chain)
- FGB (fibrinogen beta chain)
- FGFR4 (fibroblast growth factor receptor 4)
- FGG (fibrinogen gamma chain)
- FGL1 (fibrinogen like 1)
- FOSL1 (FOS like 1, AP-1 transcription factor subunit)
- FOXA1 (forkhead box A1)
- FOXA2 (forkhead box A2)
- FOXA3 (forkhead box A3)
- FST (follistatin)
- G0S2 (G0/G1 switch 2)
- G6PC1 (glucose-6-phosphatase catalytic subunit 1)
- GC (GC vitamin D binding protein)
- GCK (glucokinase)
- GHR (growth hormone receptor)
- GJB2 (gap junction protein beta 2)
- GLS2 (glutaminase 2)
- GLUL (glutamate-ammonia ligase)
- GPAT4 (glycerol-3-phosphate acyltransferase 4)
- GPC3 (glypican 3)
- GRB14 (growth factor receptor bound protein 14)
- GSTA2 (glutathione S-transferase alpha 2)
- HAL (histidine ammonia-lyase)
- HAMP (hepcidin antimicrobial peptide)
- HHEX (hematopoietically expressed homeobox)
- HMGCS1 (3-hydroxy-3-methylglutaryl-CoA synthase 1)
- HNF4A (hepatocyte nuclear factor 4 alpha)
- HSD11B1 (hydroxysteroid 11-beta dehydrogenase 1)
- KIF13B (kinesin family member 13B)
- KRT18 (keratin 18)
- KRT8 (keratin 8)
- LEPR (leptin receptor)
- LIPC (lipase C, hepatic type)
- LRP5 (LDL receptor related protein 5)
- MASP2 (MBL associated serine protease 2)
- MCC (MCC regulator of Wnt signaling pathway)
- MRPS18C (mitochondrial ribosomal protein S18C)
- MSMO1 (methylsterol monooxygenase 1)
- NNT (nicotinamide nucleotide transhydrogenase)
- NOS2 (nitric oxide synthase 2)
- OCIAD1 (OCIA domain containing 1)
- ORM1 (orosomucoid 1)
- OTC (ornithine transcarbamylase)
- PAH (phenylalanine hydroxylase)
- PCK1 (phosphoenolpyruvate carboxykinase 1)
- PHLDA1 (pleckstrin homology like domain family A member 1)
- PLSCR1 (phospholipid scramblase 1)
- PON3 (paraoxonase 3)
- PROX1 (prospero homeobox 1)
- PRRG4 (proline rich and Gla domain 4)
- RCAN1 (regulator of calcineurin 1)
- RHOB (ras homolog family member B)
- RND3 (Rho family GTPase 3)
- RPP25L (ribonuclease P/MRP subunit p25 like)
- SAA4 (serum amyloid A4, constitutive)
- SAMD5 (sterile alpha motif domain containing 5)
- SAT2 (spermidine/spermine N1-acetyltransferase family member 2)
- SCD (stearoyl-CoA desaturase)
- SDC2 (syndecan 2)
- SEC16B (SEC16 homolog B, endoplasmic reticulum export factor)
- SERPINA1 (serpin family A member 1)
- SERPINA6 (serpin family A member 6)
- SERPINH1 (serpin family H member 1)
- SFRP5 (secreted frizzled related protein 5)
- SLBP (stem-loop histone mRNA binding protein)
- SLC10A1 (solute carrier family 10 member 1)
- SLC2A2 (solute carrier family 2 member 2)
- SLPI (secretory leukocyte peptidase inhibitor)
- SPTBN1 (spectrin beta, non-erythrocytic 1)
- SULT1A1 (sulfotransferase family 1A member 1)
- TAT (tyrosine aminotransferase)
- TFR2 (transferrin receptor 2)
- TKFC (triokinase and FMN cyclase)
- TM4SF4 (transmembrane 4 L six family member 4)
- TM4SF5 (transmembrane 4 L six family member 5)
- TM7SF2 (transmembrane 7 superfamily member 2)
- TMEM97 (transmembrane protein 97)
- TP53INP2 (tumor protein p53 inducible nuclear protein 2)
- TTC36 (tetratricopeptide repeat domain 36)
- TTR (transthyretin)
- UCP2 (uncoupling protein 2)
- VDR (vitamin D receptor)
- WT1 (WT1 transcription factor)
- WTAP (WT1 associated protein)
- ZHX2 (zinc fingers and homeoboxes 2)
